Organism: Homo sapiens
Source: miEAA, GO Annotations mature

microRNAs (1):
hsa-miR-125b-5p

microRNA set: negative regulation of keratinocyte proliferation (GO:0010839)
